autosomal recessive congenital ichthyosis 4A
Mus musculus, Alliance of Genome Resources disease annotations

An autosomal recessive congenital ichthyosis characterized by generalized ichthyosis and ectropion that has material basis in homozygous or compound heterozygous mutation in the ABCA12 gene on chromosome 2q35.

Identifier: DOID:0060712
Synonyms: ARCI4A; Ichthyosis congenita 2B; ichthyosis congenita IIB; ICR2B; lamellar ichthyosis 2; lamellar ichthyosis, type 2
Parent terms: is a autosomal recessive congenital ichthyosis
Evidence codes: IEA electronic annotation

Associated genes (1):
- Abca12 (ATP-binding cassette, sub-family A member 12): implicated via orthology, IEA based on ABCA12 (Hsa)
